glycogen biosynthetic process
Escherichia coli K-12, Gene Ontology annotations

The chemical reactions and pathways resulting in the formation of glycogen, a polydisperse, highly branched glucan composed of chains of D-glucose residues.

Identifier: GO:0005978
Synonyms: glycogen anabolism; glycogen biosynthesis; glycogen formation; glycogen synthesis
Parent terms: is a glycogen metabolic process; is a glucan biosynthetic process
Aspect: biological process
Evidence codes: EXP inferred from experiment; IBA biological aspect of ancestor; IEA electronic annotation; IMP mutant phenotype

Genes annotated directly (4):
- glgB (1,4-alpha-glucan branching enzyme): acts upstream of or within, IMP PMID:17543954 | involved in, IEA; IBA
- glgA (glycogen synthase): acts upstream of or within, IMP PMID:17719035 | involved in, IBA; IEA
- malQ (4-alpha-glucanotransferase): acts upstream of or within, EXP PMID:21421758
- glgC (glucose-1-phosphate adenylyltransferase): acts upstream of or within, IMP PMID:17719034 | involved in, IEA
